IL1 PATHWAY
Homo sapiens, PTMsigDB

Category: NetPath pathway sites

Proteins with sites that go up (8):
- IRS1 (insulin receptor substrate 1): Y632 up
- MAP3K7 (mitogen-activated protein kinase kinase kinase 7): T187 up
- PTPN11 (protein tyrosine phosphatase non-receptor type 11): Y542 up
- RELA (RELA proto-oncogene, NF-kB subunit): S468 up; S536 up
- ATF2 (activating transcription factor 2): T71 up
- DOK1 (docking protein 1): S439 up; S443 up; S446 up; S450 up
- JUN (Jun proto-oncogene, AP-1 transcription factor subunit): S73 up
- IRAK1 (interleukin 1 receptor associated kinase 1): S376 up; T387 up
